ZNF805 (zinc finger protein 805)
Homo sapiens, ChEA3 tissue library, circulatory

Content: genes co-expressed with the factor in samples of this tissue

Co-expressed genes (300):
ZNF460, NBAS, AC004945.1, GOLGA3, RP11-176H8.1, RP11-486G15.1, SMG1P6, SAMD11P1, KLHL11, RP11-613M10.8, TAS2R50, NTN3, ZSCAN20, UBE2CP1, RP11-797J4.1, SLC25A39P1, AC007312.3, AC096949.1, AL109923.1, RP11-5N19.3, AP004289.1, KDM5A, KRT18P31, PRR13P1, MIB1,
RPS3P2, INVS, HECTD1, RBSN, RP11-956A19.1, ACOX1, CAND1, RP11-631M21.7, COX5BP3, NDUFA9P1, MKRN5P, PHB1P2, CCNJP2, AP004290.1, USP9X, SOCS6, DUTP7, CHCHD4P5, AC092835.2, TP53BP1, RP11-767L7.2, ZDBF2, ASCC3, SNRPCP4, CTBP2P8,
PHB1P12, AC003989.4, SNX25, ZFYVE9, RP11-445J14.1, RP11-170N16.2, ZBED6, AC124312.1, NUTF2P5, SEC23A, RP11-635N19.2, RP11-169K17.2, FAM204CP, SKIC3, CTB-20D2.1, ATP1B1P1, DOP1A, AF011889.5, VPS50, RP11-1070B7.3, BIRC6, TMX2P1, ZNF772, RTL1, BLID,
RPL12P20, ZNF221, RP11-674I16.1, RP5-979D14.1, RP11-467J12.3, TAS1R3, RXFP4, SUMO2P14, ZNF484, RP11-317B17.4, RP3-522J7.5, SRMP2, PRDX2P3, RP11-402L5.2, RP11-541M12.3, ARFGEF2, RP11-506H20.2, ZNF845, TRAPPC8, R3HDM2P1, ZNF132, PARG, RP11-673D15.8, FBXO38, RP11-320P11.1,
ZNF75A, RP11-208G20.3, RPL7L1P9, RP11-235P11.1, RP11-296O14.2, RP11-568G11.5, ZNF236, RBM22P4, CTD-2522E6.4, SPTBN1, ITM2BP1, AC006195.2, RP11-491H9.3, TYRO3P, KLHL36, SLC2A3P4, EIF4B, SLC7A5P2, B3GALNT2, ZZZ3, RAB5CP1, RP11-17E4.1, RP11-239C9.1, RP11-98J23.2, RP11-359B20.1,
SBNO1, RBM15, NXPE1, TNPO1P1, RP11-212D19.5, RAB3GAP2, ZNF616, EXOC4, TRIO, CHD6, UBR2, MED23, RP4-620E11.4, TTC21B, FBXO21, IFT172, GAPDHP55, FBXW11, RPS29P22, MTMR4, DMXL1, RP11-430C7.2, RP11-39E3.5, LSM1P1, AC130709.1,
AC011406.2, AC109631.1, RP11-180P8.5, CEP192, STMN4, TAS2R19, RPL23AP36, AC018442.1, RP11-451F14.1, LTN1, CTD-2375G15.1, ANKRD30BL, CDCA4P4, CDK13, OR2C3, AF131215.1, CIMAP1A, ERCC6L2, MDN1, SLC35F5, CDHR5, RPS2P44, GNG10P1, ZBTB11, FLNA,
TNKS, AC109344.1, GUSBP9, ZNF451, ATR, MARCKSL1P1, PLEKHG6, TAS2R46, RP11-368J21.4, POFUT3, RP5-849H19.2, RP11-508N12.3, FTH1P24, RP11-384A12.1, AC006355.3, ZNF407, ZNF625, ANKRD27, HCFC2, RP11-809N8.6, ERVFRD-1, SNAI3, SMG1P5, ZNF627, POU3F2,
AC006994.1, RP11-214J9.1, ATP6V1A, RP11-603K19.1, POFUT4, FTH1P25, ADCY9, RP11-479I16.2, DPRXP1, ERCC6, SOX1, LDHAL6B, CTB-159G17.4, ELP2, HMGN1P12, PPEF2, TULP4, RLIM, PRMT1P1, AC017028.1, CYP4A22, YBX1P8, SLC2A3P1, FSBP, CSNK1G2P1,
HERC1, RP11-451H23.1, RPL13P4, MTATP6P21, CYCSP29, CTD-2540L5.9, POMK, AC121251.1, ACTG1P18, PMS2P3, RP11-175B9.2, BANF1P1, RP11-47F1.1, EIF4A2, RAP2A, APPBP2, AC007279.2, COPA, RP11-160A9.3, AMOTL1, AC012066.1, UBA6, RP11-46A10.6, RP11-123C21.3, TRAPPC11,
FAN1, RCVRN, FP325331.1, RP11-293K19.1, WDR7, AC127070.1, RP3-355L5.3, CTC-527H23.1, UBR5, RLF, ZNF623, RELL1, RP11-174F8.1, RPEP1, CTB-152G17.5, KRT18P12, POLR3DP1, FNDC3B, NDUFB4P1, ZNF417, RP11-792A8.3, RP11-1029M24.4, RP11-390P2.2, CLPB, RP11-532F6.2,
RP11-263K4.1, PPP6R3, TOGARAM1, HMGN2P38, KRT8P46, OR7E13P, RP11-420B22.2, RP11-113D6.10, MPDZ, RP11-588D3.1, PHB1P6, ZNF607, ELOBP4, ENPP7P1, EDEM3, RP11-780M14.1, EIF2AK3, MFAP3, PPP1R1AP1, PGAM1P11, GUSBP4, HOXC12, AC012314.19, POLHP1, AC005086.3
